Organism: Caenorhabditis elegans
Source: Gene Ontology annotations
Aspect: biological process
Evidence codes: IEA electronic annotation; IGI genetic interaction; IMP mutant phenotype

Genes annotated directly (14):
- tax-2 (Cyclic nucleotide-binding domain-containing protein): involved in, IMP PMID:7630402
- tax-6 (Serine/threonine-protein phosphatase 2B catalytic subunit): involved in, IGI with tax-4 PMID:11879652; IGI with ttx-3 PMID:11879652; IMP PMID:11879652
- srtx-1 (G-protein coupled receptors family 1 profile domain-containing protein): involved in, IMP PMID:18667708
- ceh-14 (LIM/homeobox protein ceh-14): involved in, IMP PMID:10774727; IMP PMID:11580895
- rcan-1 (Calcipressin-like protein): involved in, IMP PMID:26232604
- ola-1 (Obg-like ATPase 1): involved in, IMP PMID:35675262
- ttx-3 (LIM/homeobox protein ttx-3): involved in, IGI with tax-6 PMID:11879652; IMP PMID:11879652; IMP PMID:14711416
- tax-4 (Cyclic nucleotide-gated channel): involved in, IGI with tax-6 PMID:11879652; IMP PMID:11879652; IMP PMID:14711416; IMP (occurs in AFD) PMID:21315599; 1 more
- cmk-1 (Calcium/calmodulin-dependent protein kinase type 1): involved in, IMP PMID:14711416
- gcy-23 (Receptor-type guanylate cyclase gcy-23): involved in, IGI with gcy-8 PMID:16415369; IGI with gcy-8, gcy-18 PMID:16415369; IGI with gcy-18 PMID:16415369; IGI with gcy-18, gcy-8 (occurs in AFD) PMID:21315599; 2 more
- gcy-8 (Receptor-type guanylate cyclase gcy-8): involved in, IGI with gcy-18 PMID:16415369; IGI with gcy-18, gcy-23 PMID:16415369; IGI with gcy-23 PMID:16415369; IGI with gcy-23, gcy-18 (occurs in AFD) PMID:21315599; 1 more
- gcy-18 (Receptor-type guanylate cyclase gcy-18): involved in, IGI with gcy-8 PMID:16415369; IGI with gcy-8, gcy-23 PMID:16415369; IGI with gcy-23 PMID:16415369; IGI with gcy-23, gcy-8 (occurs in AFD) PMID:21315599; 1 more
- zyg-8 (Serine/threonine-protein kinase zyg-8): involved in, IMP PMID:35675262
- ttx-1 (Homeobox protein ttx-1): involved in, IMP PMID:11580895; IMP PMID:14711416

GO term: thermosensory behavior
Behavior that is dependent upon the sensation of temperature.
Identifier: GO:0040040
Synonyms: behavioral response to temperature stimulus; behavioural response to temperature stimulus; thermosensory behaviour
Parent terms: is a behavior; is a response to temperature stimulus
